Organism: Homo sapiens
Source: Enrichr library Enrichr Users Contributed Lists 2020
Set type: gene lists contributed by users
Resource: https://maayanlab.cloud/Enrichr

Genes (1144):
AARS2, ABAT, ABCA15P, ABHD17C, ABR, ACAA2, ACHE, ACOX2, ACP2, ACSL3, ACSL6, ACSS3, ACTC1, ACTN2, ADAM12, ADAM17, ADAM19, ADAM23, ADAMTS10, ADAMTS14, ADAMTS15, ADAMTS16, ADAMTS3, ADAMTS7, ADAP1,
ADCY1, ADCY9, ADGRA1, ADGRB1, ADGRE2, ADGRE5, ADGRL3, ADI1, AEBP1, AEN, AFF3, AGMO, AGPAT3, AGT, AHR, AKAP6, AKIRIN2, ALDH16A1, ALDH1B1, ALG1, ALG1L2, ALPL, ALX3, AMIGO2, ANGPTL2,
ANK1, ANKFN1, APC2, APEX1, ARF1, ARHGAP19, ARHGAP22, ARHGAP23, ARHGAP31, ARHGDIB, ARHGEF16, ARL15, ARNT2, ARSB, ART3, ASCL1, ASIC4, ATF3, ATMIN, ATP10A, ATP1A3, ATP2B2, ATP6V0D1, ATP7B, ATP8A1,
ATP9B, AVEN, B3GALNT2, B3GALT1, B3GAT1, B4GALT5, BAIAP3, BAMBI, BATF2, BATF3, BAZ1A, BCCIP, BCL11A, BCL7A, BDNF, BEGAIN, BEND4, BEST3, BHLHE22, BMP7, BMPR1A, BORCS8, BPNT1, BROX, BTD,
BYSL, C2CD4A, C2CD4C, CA12, CACNA1H, CACNG4, CACNG5, CACNG7, CACNG8, CADM4, CALHM2, CAMK2B, CAMKV, CANT1, CARD10, CBFA2T3, CCDC12, CCDC160, CCDC175, CCDC184, CCDC3, CCDC8, CCDC80, CCDC86, CCDC92,
CCL5, CCNB3, CCND1, CCSAP, CD74, CDC123, CDC42BPG, CDC42EP1, CDH10, CDH15, CDH2, CDH6, CDKN2A, CDKN2B, CELF2, CEMIP, CENPF, CFAP157, CFH, CHAC2, CHML, CHMP1A, CHMP6, CHRDL1, CHRFAM7A,
CHRM1, CHRM3, CHRNA1, CHRNA4, CHRNA7, CHRNB1, CHRNB2, CHST11, CHST8, CHSY1, CHTF8, CIITA, CITED1, CKM, CLCN4, CLGN, CLN3, CLRN1, CMKLR1, CMPK2, CMTM5, CNIH4, CNP, CNR1, CNTNAP3,
CNTNAP3B, CNTNAP3C, COA6, COBL, COG2, COL11A2, COL18A1, COL20A1, COL22A1, COL26A1, COL2A1, COL4A3, COL4A4, COL6A2, COLGALT2, COQ2, CPA4, CPA5, CPEB4, CPNE4, CPVL, CPXM1, CRISPLD2, CRTAM, CRYM,
CSF1, CSPG4, CSPG5, CSRNP3, CTNNA3, CTSD, CTXN1, CUBN, CX3CL1, CXCL11, CXCL9, CXXC4, CYP21A1P, CYP21A2, CYP2J2, CYP4F11, CYP4F12, CYP4F2, CYP7B1, CYTL1, DAPK1, DARS2, DBN1, DCDC2, DCHS1,
DCLK1, DCTN1, DCTPP1, DDX28, DDX52, DDX60, DENND5B, DERPC, DES, DGKI, DHX8, DISC1, DISP1, DLL3, DMRT1, DMRT2, DMRTA1, DNAH10, DOC2B, DOCK10, DOCK4, DOHH, DOK3, DOK5, DOK6,
DOLK, DPH6, DPP3, DRAM1, DRC1, DSCAM, DSEL, DTL, DTX1, DTX3L, DUSP4, DUSP5, DUSP6, DYRK1B, EBF3, ECEL1, EDA2R, EFS, EGFEM1P, EGLN1, EGR1, EGR3, EHD3, EHD4, EIF5A,
EIF5AL1, ELAVL2, ELAVL4, ELDR, ELMO1, EMC10, EMP2, EN1, ENAH, ENKUR, EPAS1, EPDR1, EPHB1, EPHB2, EPHX4, EPM2AIP1, EPSTI1, ERBB3, ETV3, ETV4, ETV6, EVX1, EXOC2, EXOSC4, EXTL1,
EYA4, EZR, F8, FA2H, FABP5, FABP5P3, FAHD1, FAIM, FAM110A, FAM149A, FAM171A2, FAM181B, FAM20C, FAM43B, FAM81A, FARS2, FASTKD5, FAT1, FBLIM1, FBLL1, FBLN1, FBLN2, FBXL14, FBXO28, FCGR2A,
FCGR2B, FCGR2C, FCRLA, FEM1A, FERMT3, FGF1, FGF8, FGFBP3, FJX1, FKBP5, FKRP, FLNC, FLRT3, FMN1, FMN2, FOS, FOXL2, FOXP2, FOXRED2, FREM1, FRMD3, FRMPD1, FSBP, FST, FUNDC2,
FUT9, FUZ, FZD2, FZD8, FZD9, GAB3, GABRQ, GAL3ST3, GALC, GALNT16, GALNT18, GALNT2, GAP43, GAS1, GAS7, GBX2, GCNT2, GDF1, GDF11, GDNF, GFAP, GFI1B, GGACT, GGPS1, GINS4,
GIPC1, GIPC3, GJA1, GJB1, GLIS1, GLP1R, GMEB1, GNPAT, GOLIM4, GPATCH4, GPKOW, GPR12, GPR137B, GPR139, GPR37L1, GPRIN1, GRAMD1B, GRAP2, GRIA2, GRIK3, GRIK4, GSX1, GTF3C6, HAPLN4, HARBI1,
HAS1, HAS2, HCCS, HDX, HEATR1, HELZ2, HERC6, HES1, HEYL, HFE, HFM1, HHATL, HIF1A, HIVEP3, HLA-DRA, HLA-DRB1, HLA-DRB3, HLA-DRB4, HLA-DRB5, HMCES, HMGA2, HMGB3, HNF4G, HOTAIRM1, HOTTIP,
HOXA1, HOXA10, HOXA13, HOXA2, HOXA3, HOXA5, HSPBP1, HTATIP2, HUNK, HYAL2, IARS2, ID4, IDO1, IER5L, IFI27, IFI27L1, IFI27L2, IFI35, IFIH1, IFIT1, IFIT1B, IFIT2, IFIT3, IFITM1, IFITM2,
IFITM3, IFT88, IGF2, IGF2-AS, IGFBP6, IGFBPL1, IGSF9, IGSF9B, IKBKE, IL12RB2, IL17RD, IL6R, INA, INO80B, INTS7, IRF2BPL, IRF7, IRX3, IRX5, IRX6, ISG15, ISG20, ITGB3, ITPRIPL1, JAG2,
JAKMIP2, JMJD4, KBTBD11, KCNA4, KCNA6, KCNE2, KCNE4, KCNE5, KCNF1, KCNIP1, KCNIP2, KCNJ10, KCNJ5, KCNJ8, KCNK10, KCNK5, KCNN2, KCNN3, KCNT2, KCTD20, KCTD3, KDM4D, KDM4E, KDM4F, KDM5B,
KHDC1, KHDC1L, KIAA0586, KIAA1755, KIF16B, KIF19, KIF1A, KIF21B, KIF26B, KLF4, KLHDC8A, KLHL26, KLHL29, KLHL32, KPTN, LAMC3, LAMP1, LAMTOR1, LAPTM4B, LASP1, LBH, LBR, LDLRAD3, LEF1, LGALS3BP,
LGALS8, LGALS9, LGALS9B, LGALS9C, LGI1, LGR5, LHFPL4, LHX2, LHX4, LIF, LIPG, LMO1, LONRF3, LPGAT1, LRCH2, LRP12, LRP1B, LRRC10B, LRRC4, LRRC8A, LRRC9, LRRK2, LRRN2, LRTM3, LSP1,
LUM, LY6H, LYRM2, LZTS1, MAGEB6, MAGEB6B, MAGEE2, MAGEL2, MAOB, MAP10, MAP3K1, MAPK15, MASP1, MAST4, MB, MDFI, ME3, MEGF10, MEMO1, MEOX2, MEST, METRNL, METTL9, MFNG, MGAT3,
MGLL, MICALL1, MID1, MIDN, MIMS2, MIR483, MLH1, MLH3, MMP14, MMP15, MMP16, MMP2, MN1, MNX1, MPC1, MPPED2, MPST, MPV17L, MRAS, MRPL1, MRPL40, MRPL46, MRPS18A, MSRB1, MTG1,
MTNR1A, MTUS1, MX1, MX2, MYADM, MYBPC1, MYBPC2, MYD88, MYH14, MYH6, MYH7, MYO10, MYO15A, MYO16, MYOM2, NACC2, NBAS, NCAN, NCK2, NCOA5, NDRG2, NDUFA6, NDUFAF1, NDUFC2, NDUFC2-KCTD14,
NEK2, NEK3, NEK6, NELL1, NEO1, NEU4, NFASC, NFIB, NFYA, NGEF, NGFR, NIM1K, NIPAL2, NKAIN1, NKAIN4, NKD1, NLGN3, NMI, NNT, NOC4L, NOL10, NOSIP, NOTCH1, NPAS1, NPAS2,
NPNT, NRGN, NRROS, NRXN2, NRXN3, NSDHL, NSF, NSL1, NTMT1, NTN1, NTRK3, NUBP1, NUDT10, NUDT11, NUDT14, NUGGC, NUP133, NUP210, NUTM2A, NUTM2B, NUTM2D, NUTM2E, NUTM2F, NUTM2G, NVL,
NXN, NXPH1, NXPH3, NYNRIN, OAF, OAS1, OAS2, OAS3, OASL, ODC1, OIP5, OLFML2B, OTOG, OTX1, OTX2, P2RX7, P2RY2, PALD1, PALM, PAMR1, PAOX, PAQR9, PARP1, PARP10, PARP9,
PATZ1, PBDC1, PCDH1, PCDH10, PCDH17, PCDH8, PCDHA1, PCDHA10, PCDHA3, PCDHB10, PCDHB11, PCDHB12, PCDHB13, PCDHB5, PCDHB8, PCDHB9, PCDHGA4, PCDHGA6, PCDHGA7, PCDHGB5, PCDHGC3, PCDHGC4, PCDHGC5, PCSK1N, PCSK2,
PDCL3, PDE2A, PDE6B, PDF, PDGFA, PDGFB, PDGFRL, PEG3, PEPD, PEX7, PHEX, PHF23, PHLDA2, PHLDA3, PHLDB1, PIGQ, PIK3AP1, PIPOX, PLCL2, PLD3, PLEKHA4, PLEKHA5, PLEKHG2, PLEKHG4, PLEKHO2,
PLPP2, PLPPR3, PLSCR1, PLTP, PLXDC1, PLXDC2, PMP22, PNPT1, POLR1A, POLR2F, POLR3B, POP1, POU3F1, POU3F3, PPM1H, PPP1R10, PPP2R5A, PPP4C, PRDM11, PRDM16, PRDM6, PREX1, PRIMA1, PRKAR2B, PRKCZ,
PRMT6, PROM1, PRR19, PRR22, PRR33, PSEN1, PSEN2, PSKH1, PSMB7, PSMB8, PSMB9, PSMD1, PSMD14, PSME3, PTCHD4, PTER, PTGDS, PTGER2, PTGIS, PTGS2, PTP4A3, PTPRO, PTX3, PVRIG, PXDN,
PYGM, QRICH2, RAB11A, RAB27B, RAB31, RAB3C, RAB7B, RAB8A, RALGPS2, RAP1GDS1, RAPGEF4, RASGRP1, RBBP9, RBM15B, RBM42, RBMS1, RBMS3, RCBTB2, RDM1, RFTN2, RFXANK, RGS16, RGS6, RHOC, RIC3,
RIMBP2, RIMS4, RIN3, RIT2, RLBP1, RND2, RNF128, RNF135, RNF187, ROR2, RORA, RORB, RP1L1, RP2, RRP15, RRP7A, RRP7BP, RSAD2, RSU1, RTN1, RTN4IP1, RTN4RL2, RTP4, RUNX3, RWDD2B,
RYR1, S100A1, S100B, S1PR3, S1PR5, SALL3, SAMHD1, SAT1, SBK1, SCFD2, SCG3, SCN2A, SCRT2, SDC4, SDE2, SDHAF2, SDK2, SEC14L1, SEMA3A, SEMA4D, SEMA6B, SEMA6C, SERINC2, SERPINF1, SERPING1,
SERPINI1, SERTAD1, SETMAR, SGCA, SGMS1-AS1, SH2D4A, SH3BGR, SH3RF3, SH3TC1, SHANK1, SHANK2, SHANK3, SHC2, SHISA5, SIM2, SIRPA, SIX1, SIX2, SIX3, SKIL, SLC12A7, SLC13A5, SLC15A3, SLC16A10, SLC16A13,
SLC16A8, SLC16A9, SLC18A1, SLC19A1, SLC1A1, SLC22A17, SLC22A23, SLC22A5, SLC24A3, SLC26A4, SLC35F1, SLC38A12, SLC38A3, SLC38A5, SLC38A7, SLC39A11, SLC43A2, SLC4A5, SLC6A12, SLC7A2, SLC8A2, SLC9A8, SLFN11, SLFN12, SLFN12L,
SLFN13, SLIT1, SLITRK1, SMARCA2, SMARCA4, SNAP47, SNN, SNTB1, SNX27, SOBP, SOCS1, SORBS2, SORBS3, SORCS2, SORCS3, SOX1, SOX10, SOX6, SOX7, SOX9, SP100, SP110, SPA17, SPACDR, SPOCD1,
SPRED3, SPRTN, SPRY1, SPRY2, SPRY4, SPSB1, SPSB4, SPTBN5, SRBD1, SRPX, SSH1, SSTR2, ST8SIA3, ST8SIA5, STARD13, STARD8, STAT1, SULT1A1, SULT1A2, SULT1A3, SULT1A4, SULT1C3, SULT1C4, SURF2, SUV39H2,
SYN1, SYN3, SYT12, SYT16, SYT3, SYT4, SYT7, TAF1A, TAF5L, TAP1, TATDN3, TBCE, TBL3, TBX21, TBXAS1, TCF4, TCTA, TDRD7, TEAD2, TECTA, TESC, TF, TFAP2B, TGFB2, TH,
THSD1, TIAM2, TIMM10, TIMM8B, TIMP3, TLN2, TLR3, TLR4, TM7SF2, TMBIM1, TMEM100, TMEM130, TMEM160, TMEM200C, TMEM33, TMEM37, TMEM98, TMIE, TMOD1, TMT1B, TNC, TNFAIP6, TNFRSF21, TNS3, TOMM40,
TP53BP2, TP53I11, TPBG, TRAM2, TREX2, TRIB1, TRIB2, TRIL, TRIM21, TRIM26, TRIM69, TRIM71, TRPM3, TRPM8, TRPS1, TSNAX, TSPAN15, TSPAN7, TTC27, TTC39A, TTC9, TTYH1, TUB, TUBB3, TUBB4A,
TUSC1, TYMP, UBASH3B, UBE2L6, UCP2, UGP2, UQCRFS1, UQCRFS1P1, URB2, USP18, USP41P, USP43, UTP14A, UTP14C, UTP20, VANGL1, VAV3, VGF, VGLL2, VIPR1, VMO1, VPS18, VRK2, VSTM4, WDR4,
WDR49, WDR77, WDR86, WFDC2, WNT7A, WNT7B, WSCD1, WTIP, XIRP1, XRCC4, XYLB, XYLT1, YWHAQ, ZBBX, ZBED4, ZBTB12, ZBTB42, ZBTB46, ZC2HC1C, ZC3H4, ZCCHC24, ZDHHC11, ZDHHC11B, ZFAND4, ZFHX2,
ZFP62, ZFP69, ZFP82, ZFR2, ZKSCAN7, ZMYND11, ZMYND8, ZNF117, ZNF143, ZNF189, ZNF221, ZNF235, ZNF266, ZNF284, ZNF467, ZNF469, ZNF486, ZNF490, ZNF506, ZNF557, ZNF558, ZNF561, ZNF562, ZNF595, ZNF618,
ZNF672, ZNF679, ZNF708, ZNF716, ZNF718, ZNF722, ZNF726, ZNF728, ZNF732, ZNF735, ZNF780A, ZNF780B, ZNF804A, ZNF827, ZNF852, ZNF879, ZNF90, ZNFX1, ZSCAN2

Set: UP-regulated by Oct4/Sox2
